Wave regulatory complex (WRC)
Drosophila melanogaster, FlyBase gene groups

Identifier: FBgg0000492

Members (5):
HSPC300, Hem, Abi, SCAR, Cyfip
